Organism: Homo sapiens
Source: ChEA3 tissue library, colon
Content: genes co-expressed with the factor in samples of this tissue

Co-expressed genes (300):
OR51B4, DCBLD2, RP11-451F20.1, ABHD10, FRMD5, RPS6KB1, KITLG, SLF2, SYT1, OR51AB1P, ERRFI1, OR51B8P, ARL14EPL, KRR1, FAM3C, RNF182, MINAR1, SYCP2L, CIBAR1, ZP3RP, PPP1R1C, TEX36, RP11-144O23.8, PDP1, ARHGAP29,
HEATR6, M1AP, TAS2R6P, MTAP, GTSF1, DOCK3, SMURF2, PPP3CA, OR51B2, AACSP1, WNT16, AP3S1, INTS2, MYH15, GFY, FRAS1, CSPP1, ERI1, CCNB3, EDRF1, EREG, RP11-21I4.3, AC104389.32, ZFAND1, MTHFD2,
SIX4, PCGF6, TRIM37, HESX1, KRR1P1, PHLDB2, ZMYM1, TAS2R3, FZD6, NAA25, ACVR2B, RUMY3, BTRC, AIMP1P2, DEPDC1, ATG12, TLCD5, SOCS7, AP1S3, ITPRID2, AP3M2, TIAM1, HBE1, RP11-544M22.3, QSER1,
SLC10A4, POLR3G, ODAD2, SLC27A6, ULBP1, OR51B3P, RP11-611L7.2, AADAT, NOC3L, TNKS, VWDE, CSNK2A1, ZNF29P, GSTM3P1, CHD5, ACACA, SACS, TAS2R9, USP46, OR51B5, XPO5, MTHFD1L, TEX10, FXR1, AC091069.1,
AKAP12, CD109, GCNT1P1, DCTN4, TRIM33, SHOX2, MCMBP, BBS10, ZZZ3, G2E3, SLC35F3, DUSP4, MAGEB2, MED13L, RAC1P7, PSIP1, TAFA3, PPAT, NEIL3, UBR5, CTD-3074O7.7, WRN, NFAT5, GREB1L, GULP1,
NEPNP, NCAPG, RPRD1A, CIP2A, ZNF280C, HIF1AN, TUBB8P1, MBTD1, EHBP1, ZMYM4, SYTL3, RP11-269G24.7, SMARCAD1, BRIP1, MET, RANP4, RP11-95I19.2, ERICH2, CCNYL2, DDX10, SMARCC1, HTR7, PDCD11, IARS1, TAF4B,
CLDND1, AP000563.2, NKIRAS1, EXOSC9, MCIDAS, PLCXD2, CD46P1, HELLS, EIF3A, FAM234B, ANKRD29, GABRQ, GOLGA8K, MOSMO, PABPC1, RP11-30L15.4, ZNF385B, ELP2, UTP18, ANKRD19P, MORF4L1P4, WNT8B, CEP95, PARP2, MSTN,
RP11-381E24.1, TUBGCP3, MLLT10, CDH3, NAF1, ZNF286A, NFXL1, ASNS, TICRR, ADAM22, GABRG2, RP11-467J12.2, CDCP1, CNOT7, NUP160, GNPDA2, SIM2, RP11-49I11.3, UNC13A, ARHGEF10, EZH2, CACNA1B, AHCTF1, LMX1B, GBX1,
RPE65, CLDN20, EME1, PDS5A, TBC1D30, MDN1, WDHD1, WDR3, TAF2, PSAT1, MKX, BUB3, DCAF1, SUPT16H, AC013410.2, LYG1, GTF2H3, OTX1, WDR75, FOXK2, IPO9, RP11-426K3.1, ASB14, SYN2, OSBPL8,
CDC27, ZC2HC1A, KIF14, SLC39A6, RP11-210N13.1, CPOX, KIF18A, MCTS2, CFAP97, PAXBP1, CFAP43, CTD-2540L5.9, NEIL2, TASOR2, SAV1, HNRNPR, ZNF146, HSP90AB1, VIRMA, PPP4R4, RP11-443F16.1, DHX40, LHX2, SLC22A15, RP11-746P2.3,
ZKSCAN8, GDAP1, YEATS2, ATP6V1E2, GLG1, FOXD4L1, DDX42, ARHGAP19, SHTN1, RHBDD1, NCAPD3, CSAG3, DCAF16, PTPN11, RP11-1030E3.2, RBBP4, GJA3, KICS2, CEP120, RP11-431K24.2, FOXD4, TXNRD3, TECTA, IMPG1, U2SURP,
TRHR, SASS6, HNRNPA1P49, SLC26A7, CPSF6, GART, PSMA2P1, NKX1-2, MPP3, CEP85, OR51A10P, ZIC2, MAK16, KLK8, HMGXB4, IRS1, MOB1B, BBX, PABIR2, LRRC58, ARHGEF4, LRRC39, EXO1, MTNAP1, ACTR5

Transcription factor: GCM2 (GCM transcription factor 2)
